# protein maturation (GO:0051604)

Organism: Drosophila melanogaster
Source: FlyEnrichr library GO Biological Process GeneRIF Predicted zscore
Set type: genes predicted for the term from their co-expression with genes already linked to it

Genes (30):
aPKC Traf6 AGO1 numb ewg exd jing Sxl Atg1 wde Pc Mad trn chn Utx ed CtBP Delta pcs RhoGAPp190 PlexB shg MED24 noc Dlip3
fz Drep2 chm Eph nmo
